Gene set: Inflammatory myofibroblastic tumor
Species: Homo sapiens
Database: Enrichr library Rare Diseases AutoRIF ARCHS4 Predictions
Set type: genes associated with a disease
Resource: https://amp.pharm.mssm.edu/geneshot/

Genes (200):
ABCC1, ABCD1, ACP2, ACP5, ADORA2A, ADPRH, AMPD3, ANXA11, AP5B1, ARAP1, ARHGAP31, ARHGEF11, ARHGEF2, ATP13A3, B4GALT5, BCL3, C1QA, C1QC, C3AR1, CAPG, CAPZB, CCR1, CCR5, CCRL2, CD14,
CD163, CD274, CD4, CD40, CD68, CEBPB, CH507-9B2.1, CHMP4B, CHST11, CLCN7, CMKLR1, CMTR1, CREG1, CSF1R, CTSA, CTSB, CTSD, CTSH, CTSL, CTSZ, CXCL3, DHX58, DRAM1, EHBP1L1, EHD1,
EHD4, ELF4, ELL, EMILIN2, ENG, FCGRT, FLII, FLVCR2, FMNL3, FOLR2, FOSL2, FTL, FURIN, GAA, GAK, GM2A, GNAI2, GNS, GPR84, GRAMD1A, GRINA, GRN, HCK, HELZ2, HEXB,
ICAM1, IER3, IFI30, IFNGR2, IGF2R, IL10RA, IL13RA1, IL1RN, IL27, IRAK2, IRF5, ISY1-RAB43, KHNYN, LACTB, LAMP1, LAP3, LAPTM5, LGALS9, LGMN, LHFPL2, LILRB2, LILRB4, MAN2B1, MAP2K3, MAPKAPK2,
METRNL, MGAT1, MMP14, MMP19, MMP9, MOB3C, MSC, MVP, MYO9B, NFKB1, NFKB2, NFKBIE, NINJ1, NPC2, NPL, NUCB1, OGFR, OSCAR, PARP12, PDCD1LG2, PFKFB3, PI4K2B, PICALM, PIK3AP1, PIK3R5,
PILRA, PIM3, PLAUR, PLEKHM2, PLEKHO2, PLXND1, PNPLA6, PPP1R18, PRKCD, PSAP, PTPN1, RAB20, RAB35, RAB5C, RAB7B, RAPGEF1, RELB, RHOG, RIPK1, RNASE1, RNF19B, SBNO2, SDF4, SEPTIN9, SIGLEC1,
SIGLEC9, SIRPA, SLAMF7, SLC15A3, SLC2A6, SLC43A2, SLC43A3, SNX9, SOCS1, SOCS3, SPHK1, SPI1, SPSB1, SQOR, SRC, STAB1, STAT5A, STAT6, STX11, SZRD1, TBC1D2B, TCIRG1, TGFB1, TGOLN2, TICAM1,
TLN1, TLR2, TMBIM1, TMEM127, TNFAIP2, TNFRSF14, TNFRSF1B, TNIP1, TNS3, TOM1, TPP1, TRAF1, TRIM25, TRIP10, TYMP, TYROBP, UNC93B1, USP12, VASP, VSIG4, WDR1, WDR81, ZC3H12A, ZDHHC5, ZNFX1
